Organism: Homo sapiens
Source: Harmonizome dataset DisGeNET Gene-Disease Associations
Set type: disease
Association: gene-disease associations curated from genetic association studies
Measurement: genetic association by data aggregation from genome-wide association and other genetic association studies

Genes (92):
- WDR19 (WD repeat domain 19)
- RPGRIP1 (RPGR interacting protein 1)
- OFD1 (OFD1 centriole and centriolar satellite protein)
- SHH (sonic hedgehog signaling molecule)
- GPC4 (glypican 4)
- RPGRIP1L (RPGRIP1 like)
- BMPR1B (bone morphogenetic protein receptor type 1B)
- ARL6 (ARF like GTPase 6)
- CSPP1 (centrosome and spindle pole associated protein 1)
- HYLS1 (HYLS1 centriolar and ciliogenesis associated)
- SMOC1 (SPARC related modular calcium binding 1)
- TMEM67 (transmembrane protein 67)
- KIF7 (kinesin family member 7)
- TMEM231 (transmembrane protein 231)
- TRIM32 (tripartite motif containing 32)
- CEP120 (centrosomal protein 120)
- PDE6D (phosphodiesterase 6D)
- BBS9 (Bardet-Biedl syndrome 9)
- ZNF141 (zinc finger protein 141)
- RAB23 (RAB23, member RAS oncogene family)
- EVC (EvC ciliary complex subunit 1)
- AKT3 (AKT serine/threonine kinase 3)
- GPC3 (glypican 3)
- ATRX (ATRX chromatin remodeler)
- DDX59 (DEAD-box helicase 59)
- B9D1 (B9 domain containing 1)
- TBX3 (T-box transcription factor 3)
- DYNC2I2 (dynein 2 intermediate chain 2)
- MKKS (MKKS centrosomal shuttling protein)
- ALX3 (ALX homeobox 3)
- TMCO1 (transmembrane and coiled-coil domains 1)
- PLAA (phospholipase A2 activating protein)
- LMBR1 (limb development membrane protein 1)
- TMEM216 (transmembrane protein 216)
- TTC21B (tetratricopeptide repeat domain 21B)
- DYNC2H1 (dynein cytoplasmic 2 heavy chain 1)
- PIK3R2 (phosphoinositide-3-kinase regulatory subunit 2)
- IFT27 (intraflagellar transport 27)
- SETBP1 (SET binding protein 1)
- COL2A1 (collagen type II alpha 1 chain)
- TGFBR1 (transforming growth factor beta receptor 1)
- CFAP418 (cilia and flagella associated protein 418)
- DYNC2I1 (dynein 2 intermediate chain 1)
- B9D2 (B9 domain containing 2)
- INPP5E (inositol polyphosphate-5-phosphatase E)
- BBS1 (Bardet-Biedl syndrome 1)
- GLI3 (GLI family zinc finger 3)
- WDPCP (WD repeat containing planar cell polarity effector)
- CEP55 (centrosomal protein 55)
- WDR35 (WD repeat domain 35)
- IFT172 (intraflagellar transport 172)
- TCTN2 (tectonic family member 2)
- IFT140 (intraflagellar transport 140)
- TTC8 (tetratricopeptide repeat domain 8)
- CEP290 (centrosomal protein 290)
- FLNA (filamin A)
- EVC2 (EvC ciliary complex subunit 2)
- CIBAR1 (CBY1 interacting BAR domain containing 1)
- WNT7A (Wnt family member 7A)
- BBS7 (Bardet-Biedl syndrome 7)
- BBS10 (Bardet-Biedl syndrome 10)
- LBR (lamin B receptor)
- MBTPS2 (membrane bound transcription factor peptidase, site 2)
- BBIP1 (BBSome interacting protein 1)
- MT-ATP6 (mitochondrially encoded ATP synthase 6)
- CCDC28B (coiled-coil domain containing 28B)
- MKS1 (MKS transition zone complex subunit 1)
- CLPB (ClpB family mitochondrial disaggregase)
- TMEM107 (transmembrane protein 107)
- TCTN3 (tectonic family member 3)
- BBS12 (Bardet-Biedl syndrome 12)
- NEK1 (NIMA related kinase 1)
- GLI2 (GLI family zinc finger 2)
- HOXA13 (homeobox A13)
- SC5D (sterol-C5-desaturase)
- MEGF8 (multiple EGF like domains 8)
- CD96 (CD96 molecule)
- BBS4 (Bardet-Biedl syndrome 4)
- BBS5 (Bardet-Biedl syndrome 5)
- LZTFL1 (leucine zipper transcription factor like 1)
- GDF5 (growth differentiation factor 5)
- PORCN (porcupine O-acyltransferase)
- CCND2 (cyclin D2)
- NPHP1 (nephrocystin 1)
- SDCCAG8 (SHH signaling and ciliogenesis regulator SDCCAG8)
- BBS2 (Bardet-Biedl syndrome 2)
- SUFU (SUFU negative regulator of hedgehog signaling)
- CC2D2A (coiled-coil and C2 domain containing 2A)
- DHCR7 (7-dehydrocholesterol reductase)
- BHLHA9 (basic helix-loop-helix family member a9)
- DYNC2LI1 (dynein cytoplasmic 2 light intermediate chain 1)
- IFT80 (intraflagellar transport 80)

Gene list: Ulnar Polydactyly Of Fingers
Link: https://www.disgenet.org/browser/0/1/0/C0431904
